Organism: Mus musculus
Source: Alliance of Genome Resources disease annotations
Evidence codes: IEA electronic annotation

Associated genes (1):
- Ufm1 (ubiquitin-fold modifier 1): implicated via orthology, IEA based on UFM1 (Hsa)

Disease: hypomyelinating leukodystrophy 14
A hypomyelinating leukodystrophy that is characterized by hypotonia, almost complete lack of motor or cognitive skills, and absent language development and that has material basis in homozygous mutation in the UFM1 gene on chromosome 13q13.
Identifier: DOID:0080296
Synonyms: HLD14; UFM1-RELATED CONDITION
Parent terms: is a autosomal recessive disease; is a hypomyelinating leukodystrophy
